Organism: Homo sapiens
Source: miEAA, GO Annotations indirect mature

microRNAs (48):
hsa-miR-2114-5p, hsa-miR-664a-5p, hsa-miR-6510-5p, hsa-miR-6729-3p, hsa-miR-4665-5p, hsa-miR-4525, hsa-miR-4267, hsa-miR-5698, hsa-miR-4268, hsa-miR-20b-3p, hsa-miR-2392, hsa-miR-497-3p, hsa-miR-6870-5p, hsa-miR-548e-5p, hsa-miR-4694-3p, hsa-miR-665, hsa-miR-7977, hsa-miR-4470, hsa-miR-6736-3p, hsa-miR-221-3p, hsa-miR-1296-3p, hsa-miR-7111-5p, hsa-miR-4727-3p, hsa-miR-4695-5p, hsa-miR-6793-3p,
hsa-miR-4723-5p, hsa-miR-1275, hsa-miR-21-5p, hsa-miR-4794, hsa-miR-96-5p, hsa-miR-892b, hsa-miR-5197-5p, hsa-miR-149-5p, hsa-miR-548c-3p, hsa-miR-128-3p, hsa-miR-224-3p, hsa-miR-5588-3p, hsa-miR-3664-3p, hsa-miR-3646, hsa-miR-744-5p, hsa-miR-4433a-3p, hsa-miR-877-5p, hsa-miR-3137, hsa-miR-222-3p, hsa-miR-5010-5p, hsa-miR-4768-3p, hsa-miR-522-3p, hsa-miR-5093

microRNA set: regulation of histone ubiquitination (GO:0033182)
